Transcription factor: TEF (TEF transcription factor, PAR bZIP family member)
Species: Homo sapiens
Database: ChEA3 tissue library, circulatory
Content: genes co-expressed with the factor in samples of this tissue

Co-expressed genes (300):
CDK20, C3orf18, PARP3, RNF112, FZD2, CRMP1, RUSF1, B3GNT9, ZER1, SNX33, ACOX2, SV2A, CTF1, EVC, TMEM8B, ERBB2, CTIF, ADGRB2, SLC13A3, ARNT2, SMIM10L2B, CERCAM, TSKS, ARHGEF25, RARG,
PINK1, GGT7, SSH3, COL6A2, MID1IP1, EFEMP2, C1RL, PLXNB2, LHPP, RAB3IL1, DLG5, NR1D1, PDLIM2, LARP6, AVPI1, HDAC11, AKT2, TTC7A, FKBP8, EPS8L2, MAPRE3, MXRA8, LGALS3BP, FKBP9, C6orf89,
PRCD, GPR176, CRAT, SLC2A10, PGAP3, CD99L2, A4GALT, CBLN3, TSSK6, PPIEL, AHRR, CTSF, CFAP410, COL6A1, PHLDA3, TSPAN4, RNH1, SYDE1, ATP6V1B1, AJM1, COL1A2, TMEM42, TFE3, NAB2, MTFR1L,
KIF7, C22orf46P, CNTNAP1, SEPTIN9, DNAJB2, CSF1, PC, PELI3, OSBPL5, TADA3, ITM2C, LOXL1, PCOLCE, MACROH2A2, CFB, TESK1, SLC16A2, LURAP1L, PIK3R2, SNX21, TMCO4, MEIS3, SDC3, ZNF425, CNOT12,
FKBP10, TBC1D20, CDC42EP4, C1S, GMPPA, IQSEC2, MAGEF1, MRC2, C1R, BCL9L, MEIS3P1, PIGT, ECM1, ORMDL3, P4HB, PRPF40B, TTC8, OBSL1, ARHGAP1, NFIX, MAP1A, DENND2B, NUMBL, NRSN2, PKDCC,
CEMIP, ANKRD24, HEPH, IL17RC, OLFML3, VASN, MXRA7, GLI2, FBXW4, LPAR1, MTCL1, NTNG2, JOSD2, INHA, KIRREL1, GLIS2, BET1L, PMM1, PRKD1, CUEDC1, HEG1, CLIP3, ASMTL, NCKIPSD, ASIC1,
TRIM8, ELOVL3, AK8, IER5L, SIX5, TEAD3, HSF4, RP11-29H23.5, AC138969.4, FSCN2, COPS7A, SLC1A5, AMOTL2, PCDHGA4, FBXW8, MPP2, NBL1, BCL3, PCDHGB5, EMILIN1, TRERF1, KRT8P26, CCDC80, NPR2, SGCE,
ZCCHC24, CCDC89, AL513122.1, COPZ2, ANKRD13A, GPC1, VSIG8, NECAB3, ZFP41, ANKRD35, ZBTB4, KCTD11, SMG6, FAM168A, MAMSTR, POFUT2, FTCD, TMEM198, SMARCD3, PCGF1, TPBG, FRMPD4, APC2, RP4-740C4.5, CAPN5,
NAXD, PIANP, CYB561A3, STRADB, CDIPT, SFRP1, RP5-1187M17.10, FBN1, PAMR1, PRR16, IGFBP6, CORO2B, HEATR6, CLEC11A, PTGIS, MRGPRF, AIFM3, CA12, BACE1, DNAAF8, COQ8B, ALAD, SYNC, SVEP1, AL513122.2,
NFE2, ERMAP, RCOR2, STAC3, USP40, BRD3OS, ABTB1, NLRX1, MAPK7, ADH5, ZKSCAN7, RECK, CCDC136, CREB3L1, SOWAHD, SNTA1, ADAMTS13, ZHX3, C3, GJC2, CBX8, RP11-266K4.1, ASS1, C17orf100, PCBP4,
RUSC2, THAP8, CBR1, GPR153, OSMR, LRRC23, SLC6A9, ABL1, RP11-1212A22.1, SHBG, ABHD8, TMEM9, SIL1, NCDN, TXNRD3, VSIR, PCDHGC3, SH2D4A, ALDH1L2, SIDT2, COL1A1, HHIPL1, RCN3, TBC1D10A, MAN1B1,
LY6E, IQCE, PPDPF, JDP2, PODN, PORCN, TMEM200B, NAALADL1, DNPEP, ZBTB47, BRSK1, KATNIP, AC234582.1, TUSC3, IGSF8, JAKMIP3, FAM86MP, CACNG7, UNC93B1, GS1-259H13.13, IFNWP19, ZSCAN12P1, ARSA, CIMAP1C, RP11-795F19.5
